basal ganglion
Homo sapiens, Harmonizome dataset TISSUES Text-mining Tissue Protein Expression Evidence Scores

Any of four deeply placed masses of gray matter (as the amygdala) in each cerebral hemisphere. Location: The basal ganglion is located deep within the cerebral hemispheres in the telencephalon region of the brain. It consists of the corpus stratium, subthalamic nucleus and the substantia nigra. (BRENDA Tissue and Enzyme Source Ontology, BTO_0000235)

Set type: tissue
Association: protein-tissue associations from automated text-mining of biomedical literature
Measurement: association by text-mining

Genes (1643):
TH, DRD2, FOS, CHAT, PENK, PDYN, HTT, TAC1, BDNF, ACHE, SLC18A2, CRH, GDNF, MAOB, NTS, SLC6A4, DDC, GAD2, HTR1A, OPRM1, CNR1, MEA1, PPP1R1B, PVALB, NPY,
CALB1, NPS, GRM5, COMT, MAOA, GYPE, NGF, DAD1, CCK, SST, GRIA1, CREB1, GRIN2B, RBFOX3, FOSB, CHRNA4, GRM1, GAD1, ADORA2A, PORCN, CRHR1, GFAP, TPH1, ADCY2, POMC,
DRD3, LRRK2, PDE10A, CALB2, SOD2, SLC6A3, GCH1, GRIN2A, DRD1, BCHE, SNCA, GRM2, PANK2, TRH, PITX3, CASP3, CA4, GAL, MAPT, PNOC, DCX, VIM, SMUG1, IGKV1-17, SLC6A2,
SLC17A6, DBH, TACR1, GCDH, HTR3A, OXTR, CORT, HOMER1, NR3C1, CALM1, NRTN, NES, CALM2, CAT, CALM3, PSENEN, GPX1, SYP, GABBR1, JUN, DRD4, SLC17A7, GPX4, GPX5, SLC1A2,
MAP2, HCRT, CDK5, HTR2C, ESR1, ADORA1, ACE, NTF3, FGF2, PINK1, SLC18A3, MME, FAAH, ABAT, CAMK2G, FTL, AR, AIF1, FTH1, EGR1, UCN, GDF5, GRM4, DECR1, OPRL1,
ARC, AVP, SDF4, GRIK1, NOL3, CCKBR, GRIA4, OXT, DLST, AKT1, SNCB, ENO2, PTK7, HSPA4, IL1B, RASD2, GPR88, CCKAR, PRKN, SYN1, SNCAIP, DNTT, GLB1, ESR2, NGFR,
AMER1, BAX, RGS9, TPH2, ATP13A2, GLUL, CRHR2, MARCHF7, GRIA2, NTF4, INS, GSX2, RGS4, RPIA, SLC17A8, HRH3, GRM7, ATXN3, TSPO, CNTF, PARK7, ADCY5, PNMT, CA13, EDA,
NR4A2, CARTPT, SLC1A3, TECTA, THAP1, VPS13A, PRL, FOXP2, PPP1R9B, CALCA, MECP2, APOE, SLC6A1, DNAH8, GRIN2D, LHX6, UCN3, GRIN2C, RGS2, TOR1A, EIF2AK3, TACR3, MGAM, SCG2, MC4R,
PTPRD, NKX2-1, NPSR1, KCNN3, APP, HMOX1, CNOT2, ANKK1, CPE, GNA15, GSR, GNA11, SLC11A2, TAAR1, DHX9, FMR1, LHB, PER2, VIP, TRIM37, TNF, GRP, RELN, RGS7BP, MAPK8,
NDUFB11, CDNF, TAP1, ADCYAP1, SNCG, CA1, CLOCK, OPRK1, ADRA2C, TMTC1, PTPN12, ADCY8, MAP4, SLC32A1, ADCY7, PSEN1, SGCE, GNRH1, EIF4G2, CP, TARDBP, MAPK3, ADCY1, LSAMP, ADCY3,
PREP, HSD11B2, ALB, HDAC9, SLITRK5, PNKD, RPS6KA5, NCAM1, GPR37, GRIN1, STRN, LEP, GAP43, HTR1F, NRGN, BCS1L, PTPN11, CDC5L, CAMK2B, RLN3, CHRM1, PTGS2, RXFP3, ADRA2A, PANK1,
MBP, GHRL, AVPR1A, RNASEH2A, EN1, ADCY4, PTPN5, SHH, PYY, TBR1, NRG1, PRNP, HDC, LMX1B, AQP4, HOMER2, NPBWR1, MMD, NTSR1, SSTR2, CHRM2, GRM8, SSTR1, TMEM245, H3-7,
ADCY9, DLG4, IGF1, PDE1B, KMO, H3-3B, H3-3A, PAX6, ARRB2, CS, NR3C2, CHRM4, GSTA4, ARPP19, GPHN, FYN, GAMT, LMX1A, ADCY6, ISL1, GLS2, DLGAP3, RGS7, GRIA3, SLC1A1,
NEFL, FOXP1, DNM2, TFRC, LAP3, TAF1, MTOR, GUCY2C, TF, EMX1, NPR1, KLK15, C19orf12, CDH8, CALY, GSTA3, GALR1, GSTA2, HNMT, BCL2L1, GSTA1, PTPN3, ADA, AADAT, RASGRF1,
TRPV1, TP53, PLA2G1B, ADCY10, FGF20, ARPP21, FGF1, NPW, CA14, NACC1, GALR2, IL6, PTN, PDE4A, BCL2, RGS10, HAND2, PDE7B, PLAT, PTH2, CYP19A1, QDPR, ASIC1, MCHR1, GNB5,
MANF, NOC2L, PARP1, ACP4, PPARG, CASP8, PPP4C, ACTG1, TXNL4B, MFGE8, ACTB, SLC29A1, HTR1B, GPR6, CLEC3B, KCNC1, EGR3, DNAJB1, NPAS2, ARRB1, MAP1B, PTPA, SURF1, GLS, PTH2R,
WFS1, PTEN, HSPA8, ITGA2, ACO2, GSK3B, JAG2, IRF6, OLIG2, AIFM1, PHF1, CAMP, PPY, NDUFV2, SYNDIG1L, ANPEP, ITGAM, IREB2, NF1, UBC, CASP9, SYT4, ZNF503, ADRA2B, HRH1,
UCN2, LEPR, HTN3, GRK6, DLD, NADK, SRR, SSTR3, TACR2, GAPDH, NPFF, GBA1, WDR45, SP8, POLG, ALDH1A1, UBE2K, BECN1, CPA6, PSPN, S100B, NFE2L2, SLC40A1, ERBB4, MEIS2,
AGRP, NOS3, DGKB, ALG1, MAPK14, ASCL1, TRPC5, GALR3, COX5A, ANKRD23, SCN8A, MMP9, DRD5, TYR, DISC1, FABP3, NT5E, APOD, PTS, FKBP5, UBE2S, FUS, CREBBP, GNAL, HCRTR1,
SV2A, NOS1, ACO1, NEFH, NTSR2, PDE2A, KCNA2, CPLX1, DAO, PRLH, FSCN1, HDAC2, LHX5, CDH4, GRN, GNAQ, PGLYRP3, CREM, CAMK2A, SYT1, CPB1, CASP6, SIM1, CAST, PRKAR2B,
REST, NPTX2, NQO1, ATXN2, SP6, NEFM, IL31RA, HAP1, PDE1A, NDUFA1, ALPP, ALPG, ABCC8, RPS27A, ALPL, EDN1, RGS3, NSF, GFRA1, NAPEPLD, TUBA1A, OGDH, CHGB, NLE1, ZDHHC17,
CACNA1C, SSTR4, ASPNAT, KEL, RTN4, TRPC7, SUCLG2, SCGN, RGS8, LHX9, KCNJ6, KCNJ11, NPB, GRIK4, IL1RN, IAPP, HPRT1, DNMT1, TADA3, ADK, NEUROG2, UBB, CTSD, DST, SEMA3A,
PLA2G6, DLX5, TAT, CPB2, TFAM, RET, GLUD1, HTR1D, CRYAB, RGS11, ITPR1, DYRK1A, THY1, NDUFV1, SRPX2, OGG1, EGR4, CNOT1, SRC, DARS1, C9orf72, GPR52, SYN3, PRG4, F2,
NCS1, SYN2, SNAP23, SPTA1, GNG2, AIMP2, UBE3A, NRCAM, AGA, SLC25A14, OR13H1, LRP5, ATP1A3, SLC35D3, ASB12, MAP4K4, XK, CBLN1, NTNG2, SEPTIN5, GPR55, CGA, GPR155, PDE7A, TPP1,
MDH1, VGF, HTRA2, DLX1, STX8, MGP, ATF4, ODC1, GHSR, JPH3, DES, KCNC2, SLC19A3, NGB, SLC17A5, YWHAQ, BTBD9, MGLL, SV2C, RASGRF2, HK1, OPRD1, BACE1, DDIT3, ELP1,
OTX2, CBLN2, PCDH17, PLXND1, KNG1, NTRK2, EPHB3, DBI, FGFR1, AP1M2, CRHBP, CSTB, TAF1L, RGS12, TAC3, KCNIP1, CA2, PDE8B, SYT11, EPHA4, DNAJC13, TRPC3, KCNQ2, KCNMA1, UCP2,
TGFB1, TUBGCP5, CYP2E1, MNX1, AP2M1, EDN3, PER1, AVPR1B, NR4A3, STMN2, RIN1, GLP1R, CA3, DAGLA, NPBWR2, MFN1, HTR7, OPA1, BCAM, STK38, PNMA1, ADCYAP1R1, SLC6A7, SGK1, SLC38A1,
PPP1R1A, PSMA2, CHGA, DAGLB, G6PD, PCNA, TNC, KCNJ9, MDH2, HAAO, SLC7A11, PAH, CACNA1B, PPP2CA, RD3, NOG, RHEB, RGS14, GNG7, GJD2, ADRB1, CYP2D6, GRPR, CARD17P, SOCS2,
MARCKS, GUSB, GCG, AGAP1, LHX8, NMS, TRPC1, RICTOR, MAZ, FGF8, OTP, ARHGEF9, VPS35, GJA1, CHRM3, NPAS4, FOXG1, SYCN, SYNGR3, SLC30A3, MIEF1, SERPINA2, PPP1CA, WARS1, PDHA1,
NPPA, HRH2, LATS1, DUSP1, KCNA1, MMAA, EHHADH, NFKBIA, PDE5A, CBLN4, PPP1CC, AGT, AKR7A2, SLITRK1, CD68, BCL11B, KARS1, PCSK1N, IL1A, LARS1, EPHA5, METRN, IARS1, HDAC5, ZNF326,
GPR101, SLC9D1, ADPRHL1, NPY2R, NPY5R, SIRT2, CRYZ, RPL10A, HDAC4, BCL2L11, SULT2B1, HPCA, TAC4, MMEL1, PDE4B, PDE4D, KCNJ12, HEXA, ZNF804A, NPEPPS, ST8SIA2, NR4A1, ANKRD2, IDH3B, CPLX2,
GSX1, CSN1S1, MSRA, KCNJ2, SNAP25, MTR, MC3R, CLU, KYAT1, MAP3K13, KCNJ4, STK25, CCL2, SIRT1, ELANE, RANBP3, NLN, RGS17, TCHH, CEACAM6, NNMT, CIZ1, CALCB, NLGN3, OR52L1,
OR2J3, OR2J4P, CINP, GPER1, SULT4A1, SYT10, SERPINE2, HCRTR2, SPR, SKOR1, VPS72, TJP1, CDH7, APEH, HSP90AA1, KCNAB1, NDUFAF2, REN, ZNF227, RRS1, TRPC4, ECI1, NMB, RTN4R, BDH2,
CDKL2, SCN3A, EFNA5, KCNQ3, NPAT, ADO, QPRT, SLC1A6, CYP2D7, FOSL1, TNFRSF21, NLGN1, CABIN1, RBPMS, HEPH, ALDH5A1, DTNA, LXN, SCTR, TBC1D22A, RAB3A, ARX, POLR3A, GIGYF2, CDO1,
CARF, PMCH, ATOX1, MYRF, SEMA3E, PCDH10, CHRM5, L1CAM, CNP, MAP6, FN1, ARVCF, STRN4, CDH19, MYEF2, LMO3, IDH3G, CHRNB3, ADRA1D, VEGFA, HSPA5, RORB, ITPR3, HSPA1A, FBXO3,
PICK1, LHX2, GALP, DLL1, BTBD10, KCNJ3, EN2, FOXA2, HCN1, PRKG2, MIR137, RFX5, GHRH, DDO, PDXK, SCRT1, TNFRSF1A, P2RX7, KCNA6, TOMM40, HCAR1, H4C3, H4C2, H4C1, H4C6,
H4C5, H4C4, H4C12, H4C11, H4C9, H4C8, H4C15, ADAMTS2, ATP7A, UAP1, TXN, H4C14, WDR41, SYT7, CBS, H4C13, DEAF1, H4C16, ADRA1B, ADRB2, NAA10, PCDH11X, IDH3A, PPIF, KCNC4,
DSE, CHM, ARTN, TFIP11, FBXO17, FGA, PPP3CC, STX1A, NPFFR1, FEV, EPHB1, XPA, BSN, OR2L13, SPA17, PTGDS, PTBP1, PGR, XPR1, STRIP2, DNM1L, ENO1, NFKBIZ, RORA, COX4I1,
ABHD11, DGKI, ACKR5, TYRO3, NPC1, RGS5, EDNRB, STMN1, FXN, PPP1CB, TNR, RRN3, FBXO7, XBP1, VDAC1, TRHDE, SNN, PTDSS2, SORT1, ABCB1, DCUN1D2, ATG7, NTN1, TRPM3, PCDH20,
DCTN1, SLC25A19, CYLD, APBB3, PPP1R12A, RBX1, ZNF746, NUP62, CSPP1, SOX1, SPTBN2, SYT17, PHLPP1, CD4, NCOA1, FKBP1A, TWNK, REM1, KCNJ8, PSMC6, HAND1, DRAM1, PNMA2, SLC22A3, MMP2,
NRSN2, TAS2R5, SCLT1, NCDN, THOP1, GRK2, SGPL1, OCLN, KCNK2, GJB6, CYTL1, CTSB, CLDN5, HCN2, KCNA4, PTPRZ1, JUND, PCLO, TMEFF1, XIAP, SYT2, STAT3, PPP1R15A, BIN1, PCDH1,
POLE3, ST8SIA4, ANO3, HSPB2, TPM1, GMFB, AASDHPPT, HTR3B, F2R, BBS2, PPP5C, GJB5, SQSTM1, MSX2, NRXN1, RGS9BP, MAP3K12, SLC5A3, SLC2A1, ICAM1, SPOCK1, RACK1, PSMC1, IGLV2-11, GAST,
CX3CR1, AMT, SNED1, SIK1, B4GALNT2, GSTM2, RANBP2, HMOX2, TRPM2, C1QTNF5, IL2, ITPR2, EFNB3, GAN, ADH7, ATP6V0C, TGM2, NRP2, HPCAL4, MPO, RGS6, INSR, HDAC1, SNRPB, CASP2,
SCG5, CXCL12, PRDX2, TXNDC9, SEMA3C, EBF1, RPS6, PPP6C, AKAP5, DLG3, PCDH11Y, CSAD, DHRS9, OR11H1, GABRB2, PDE3A, PRKG1, EHMT1, TAS2R13, SLC10A4, DTNBP1, SEMG1, PSEN2, FGFR2, PPP2CB,
F8A1, F8A2, MDK, THRA, KYNU, DNM1, NTRK3, NCAN, SEMA3F, SH3KBP1, SLC6A15, GDAP1L1, MIR9-1HG, SV2B, MICAL3, FAHD1, SLC6A17, CAPS, L2HGDH, FAN1, SYNGR1, PPM1F, MLNR, GPR82, EXOC6B,
HPCAL1, MIA2, ZACN, MAPK8IP3, NENF, CNRIP1, POLR3B, INSRR, GLG1, ZMYND19, FAT1, SYVN1, NDUFS1, RUNDC3A, TSPOAP1, GPR21, NT5C, KRT79, UBR7, UBE3C, NPFFR2, SYNGR2, KCNJ16, PAGE5, ABCE1,
ADGRL3, CARD16, VSNL1, PBX3, CXXC1, GPR79P, PRMT8, FXYD1, URI1, ATRN, DGKA, GNPTG, RAB26, KCNK4, GABRG1, MPZL1, AKR7A3, OR3A1, DGKG, BAIAP3, NLGN2, SIVA1, NRXN3, ADAT3, GPR78,
BAG5, NPAS1, GPR63, CBLN3, SLK, PCP4, DPYSL5, FAM162A, ID4, GPR139, ZBTB35, LTBP4, KCNJ5, HERC5, SPMIP8, WLS, SNTB2, PPP1R14C, MTCH1, DBX1, PRLR, USP39, CELSR3, FBXW11, PRRT2,
LGI2, MRI1, SPOCK3, ETV7, SLC35B4, DGKH, PRKRA, EGLN1, RNF17, HYI, KCNJ10, PPP1R7, LOC102724852, MEF2D, EIF4A3, CLIP1, SLC3A1, FA2H, FAM120A, RGPD3, GIPC3, UQCRQ, HINT1, RNF19A, NKX2-2,
EPHA7, SPOCK2, USP19, ENSA, KDM5C, SUB1, SLC8B1, NIPA2, CELSR2, NUCB2, CYP46A1, ID2, MCM8, MAGOH, SNX2, OR4N4, NHLRC1, PRLHR, LGI4, SP9, TGM6, TPR, MAGOHB, GRIK3, GBX1,
PITX2, SUCLA2, RNF112, FOXK2, DLAT, NME6, GCSAM, NDUFB1, KCNJ14, DLGAP2, COPS2, KCNN1, NGEF, UBE2D3, GPR50, TANC1, UBE2M, GABRD, SHANK1, ADPRH, LPO, PRKCZ, PRSS21, FRAT2, XRCC6,
OXR1, GAK, SETDB1, CPSF4, SKP1, CHRNA5, RAI1, DLGAP1, PAF1, FGF16, ACSM2A, OXGR1, DENR, RPS3, XYLB, CAMKK2, SNX3, TFDP1, CASK, REXO2, ACCS, STX1B, NR2F2, ACD, SYNPR,
KIR3DL3, CUL1, SCAMP5, SLC8A2, PDHB, PHF6, GPSM1, ARFIP2, CYFIP1, GREM2, ARFRP1, RIPK4, KISS1, DARS2, RNASE2, PKD2, RASGRP1, PPP2R5D, OGA, ZFPM1, PLA2G12A, BCAS1, SEMA5A, PEA15, IFT57,
SULT1A4, NCOR2, GDA, FOXA1, MSH4, NIPA1, MSTN, LTBP3, STAB2, GNPTAB, UCHL3, SYPL1, SNPH, INPP4A, SSTR5, PDP1, LTBP2, KALRN, LTBP1, ACER3, MSN, NEU1, GLI1, RAMP1, LMBRD1,
ENOX1, MYT1L, MOB4, ZNF77, HCCAT5, ASIP, TNIK, FAM20C, PPP1R3A, BICD1, SERF1A, SERF1B, SPATA13, HACE1, NDEL1, FAT2, POLE, SYT9, SLC29A4, VRK2, CHRFAM7A, PMEL, P2RX1, GABRA2, POLM,
UTS2R, SLC2A3, TAF4, CDH16, AKAP9, SCN4B, FKBP1B, FTMT, LMBR1, ARNT, IL1R2, MAP4K2, PLXNA4, GJB1, OPTN, SYT5, TNFRSF14, PAWR, RAB29, CYB5R1, TCEA1, LGI3, SLC25A20, KLHL2, MORF4,
PACRG, RHBDL1, TAS2R50, KIF1A, CCNI, WIPF3, GLRA2, LIM2, MEIS1, ABCD1, FXYD6, PRKCI, PRDM12, CIRSR, CAV2, RND2, MINK1, TRAP1, DYNLRB1, FDPS, NDUFS3, SON, B3GALNT1, NIPSNAP2, SPAG1,
ZFP62, RPS19, UBE2G1, TENT4A, RESP18, CDSN, RGS20, PKD1L2, PLEKHB1, LARGE1, PUS10, LEMD3, NSUN2, SELPLG, EMG1, GIPC2, PALLD, FOXK1, TMEM51, MMP3, PTPRN2, NR2C1, UQCRB, RUVBL1, UBA6,
ADGRA1, ERCC6L, MAP4K1, SESTD1, HYOU1, RAB28, REM2, PAQR9, BAIAP2, GTF2IRD1, RIT2, CYB561, KCND2, SLURP1, DYNLL2, CC2D1B, FZD4, ACVR2A, ZCCHC12, HPSE2, RNMT, WNT2B, DSTN, SLC9A9, QRFP,
PCDH9, EIF4G1, TRIO, BTNL2, TAS2R10, HIP1, RXFP4, KCNQ5, CNDP2, POLA1, USP5, MSH3, ENTPD1, CKAP5, RNF180, NAB2, NKD2, GPR35, KRTAP1-3, SYT13, FOXJ2, ABL2, BLVRA, GPR61, ARL6IP5,
GLRX2, FEZF2, KRTAP1-1, SLC6A8, PALMD, TAAR8, DLK2, PREPL, RND3, NPPC, ETV5, OR1E1, TMEM11, NAIP, RND1, SETD1A, RAP1GAP, DNPEP, TPGS2, FAF1, PKIA, NKD1, VEZF1, UBA1, RNASE3,
DUSP8, GLUD2, IL13RA1, CDC37L1, PSME3, ANKS1B, MGAT4C, CAV3, CACNA1E, DMRTA1, MAP9, FTCD, NRAP, PACSIN1, FRAT1, BCR, BLOC1S6, DCLK1, PAQR6, ATP2C2, LMO1, TLX3, MIER1, RDX, PCLAF,
SEPTIN4, TCERG1, EPRS1, PRDM8, SERPINA6, MMUT, CDK13, SNX10, LSR, KCNK9, FKTN, BTRC, SH3BGRL, SLC8A1, NMD3, LGI1, RBP1, BPHL, DOK5, OSCAR, APLP2, TRAPPC4, PDLIM5, TRIP12, GDAP1,
ARHGDIA, AHSG, GABARAPL1, GRK5, TFDP3, ELL, GDF6, CPN1, ILK, CNTFR, QRFPR, ADM, CDS2, KIF3A, DNAJB6, DEK, CSNK1E, ATF2, LPAR4, KCNK6, KIR2DS4, HOPX, GNAZ, NCSTN, WWC1,
ZNF266, CADPS2, TEK, IL1R1, ENDOG, DBP, MEGF11, NTHL1, RAB9B, MLH3, NCKIPSD, UTS2, CKAP2, ADORA3, KIRREL3, SLC6A6, BOC, SULT1A1, RPAIN, WNT8A, NEBL, REPS2, EXTL3, PRDM6, IFI44,
FSD1, TRPM5, CAMK1, CHKA, METTL13, CD200, FZD3, IER5, FIS1, PLCB4, RPL26, DNMT3B, GLRX5, GABRB3, SLC25A27, DCC, CSPG5, PYGB
